Set: dna viral genome
Species: Homo sapiens
Database: Harmonizome dataset COMPARTMENTS Text-mining Protein Localization Evidence Scores
Description: A viral genome composed of deoxyribonucleic acid. (Gene Ontology, GO_0019021)
Set type: cellular component
Association: protein-cellular component associations from automated text-mining of biomedical literature
Measurement: association by text-mining

Genes (7):
SCNN1G UBC RPS27A UBB HPRT1 SPTB GAPDH
